phosphotyrosine residue binding (GO:0001784)
Rattus norvegicus, miEAA, GO Annotations indirect mature

microRNAs (10):
- rno-miR-290
- rno-miR-542-3p
- rno-miR-212-3p
- rno-miR-19b-3p
- rno-miR-30a-5p
- rno-miR-335
- rno-miR-30c-1-3p
- rno-miR-29a-3p
- rno-miR-132-3p
- rno-miR-139-5p
